SNU1 STOMACH
Homo sapiens, Enrichr library Cancer Cell Line Encyclopedia

Set type: genes highly expressed in a cancer cell line relative to other lines
Resource: https://portals.broadinstitute.org/ccle/home

Genes (132):
STAG3 GJA3 PIWIL1 ZNF641 CAVIN2 CNTD1 TMEM65 POLN GCNT1 SFXN5 SYCE2 KCTD6 DNAJC28 ABCA17P CACNB4 NUDT9 ZNF90 AOC3 GLI1 B3GALT1 FLJ30679 LOC91450 CHI3L2 ITLN1 CD93
GLI2 PCSK9 GZF1 ACBD4 FBLN2 DRD4 NXF3 LOC100505644 EGR3 ENTPD6 TTTY14 LOC100505664 LOC116437 PRUNE2 LINC00589 FOXRED2 LOC100132735 PLLP SPMIP10 LOC400550 FGF16 SNHG29 NFE2L2 TEX19 CCDC68
ADAM7 CFHR2 GADD45G LOC113230 HUS1B PPM1L SHANK2-AS3 HYAL6P STRIP2 CCK KLHL17 DMRTA2 KANK3 AHCYL2 ATOH8 GNAL LOC285501 ENOX1 PDE7B BMP10 SLC38A4 OR1C1 EBNA1BP2 FHAD1 LOC401431
RFK SSX1 OLA1 LONRF2 LTB4R2 KCNJ12 ARL2BP LOC284600 MAGEC1 XIRP2 SMNDC1 ZNF483 LDHD ZDHHC8BP ASPNAT LOC100507391 H2AC4 CPED1 CTDSP2 CYP4A11 EML4 SOSTDC1 RAB12 SOX6 RASGEF1C
KLHL35 LOC100132618 CCDC140 FZD4 MINDY2 FABP6 GPR83 ZNF219 C9orf50 SLC27A1 SLC25A41 LOC100286844 TLE6 TEX14 TTLL9 SLC25A21 TDRD9 ZFP2 DKFZp434L192 DLG4 RHBDL1 MLIP TEX35 COMMD7 SLC47A1
FAM182B PRDM16 ZNF438 ZC3HAV1L UNC13A THBD ZNF442
